# PC(18:3(6Z,9Z,12Z)/14:1(9Z))

Organism: Homo sapiens
Source: Harmonizome dataset HMDB Metabolites of Enzymes
Set type: metabolite
Association: protein-metabolite associations by manual literature curation
Measurement: association by literature curation

Genes (77):
ABCB4, APOA5, ARFGAP1, ATP10A, ATP10B, ATP10D, ATP11A, ATP11B, ATP11C, ATP8A1, ATP8A2, ATP8B1, ATP8B2, ATP8B3, ATP8B4, ATP9A, BDH1, CEPT1, CHKA, CHPT1, CLC, LCAT, LPCAT1, LPCAT2, LPCAT3,
LRAT, LYPLA1, LYPLA2, MOGAT2, PCTP, PCYT1A, PCYT1B, PEBP1, PEBP4, PEMT, PITPNA, PITPNB, PITPNM1, PITPNM2, PITPNM3, PLA2G10, PLA2G12A, PLA2G12B, PLA2G15, PLA2G1B, PLA2G2A, PLA2G2C, PLA2G2D, PLA2G2E, PLA2G2F,
PLA2G3, PLA2G4A, PLA2G4B, PLA2G4C, PLA2G4D, PLA2G4E, PLA2G4F, PLA2G5, PLA2G6, PLB1, PLCD3, PLD1, PLD2, PLD3, PLD4, PLD6, PLSCR1, PLSCR2, PLSCR3, PLSCR4, PLSCR5, PLTP, PNPLA6, PTDSS1, SCGB1A1,
SGMS1, SGMS2

Link: http://www.hmdb.ca/metabolites/HMDB08164
